immunodeficiency 113
Mus musculus, Alliance of Genome Resources disease annotations

A primary immunodeficiency disease that is characterized by recurrent infections and usually show features of autoimmunity and autoinflammation, such as hemolytic anemia, thrombocytopenia, hepatosplenomegaly, leukocytosis, neutrophilia, and elevated acute phase reactants, and that has material basis in homozygous mutation in the ARPC5 gene on chromosome 1q25.

Identifier: DOID:0051056
Synonyms: IMMUNODEFICIENCY 113 WITH AUTOIMMUNITY AND AUTOINFLAMMATION
Parent terms: is a autosomal recessive disease; is a primary immunodeficiency disease
Evidence codes: IEA electronic annotation

Associated genes (1):
- Arpc5 (actin related protein 2/3 complex, subunit 5): implicated via orthology, IEA based on ARPC5 (Hsa)
